Organism: Mus musculus (genes given as human orthologs)
Source: Harmonizome dataset MPO Gene-Phenotype Associations
Set type: phenotype
Association: gene-phenotype associations from phenotyping studies of knockout mice
Measurement: association by various assays depending on phenotype

Genes (39):
- PRPH2 (peripherin 2)
- AHI1 (Abelson helper integration site 1)
- RB1 (RB transcriptional corepressor 1)
- SLC4A3 (solute carrier family 4 member 3)
- ATP1B2 (ATPase Na+/K+ transporting subunit beta 2)
- SLC4A7 (solute carrier family 4 member 7)
- PLAT (plasminogen activator, tissue type)
- ATOH7 (atonal bHLH transcription factor 7)
- CNGB3 (cyclic nucleotide gated channel subunit beta 3)
- NEUROD1 (neuronal differentiation 1)
- FASLG (Fas ligand)
- DDIT4 (DNA damage inducible transcript 4)
- TUB (TUB bipartite transcription factor)
- ASIC3 (acid sensing ion channel subunit 3)
- FOS (Fos proto-oncogene, AP-1 transcription factor subunit)
- RDH12 (retinol dehydrogenase 12)
- ZNF274 (zinc finger protein 274)
- BMPR1B (bone morphogenetic protein receptor type 1B)
- NR2E3 (nuclear receptor subfamily 2 group E member 3)
- SEMA4A (semaphorin 4A)
- KIDINS220 (kinase D interacting substrate 220)
- FOXN4 (forkhead box N4)
- GRK1 (G protein-coupled receptor kinase 1)
- BHLHE23 (basic helix-loop-helix family member e23)
- CERKL (CERK like autophagy regulator)
- POU4F2 (POU class 4 homeobox 2)
- TULP1 (TUB like protein 1)
- LAMB2 (laminin subunit beta 2)
- INS (insulin)
- MMP9 (matrix metallopeptidase 9)
- ADRB2 (adrenoceptor beta 2)
- FGF10 (fibroblast growth factor 10)
- NPHP4 (nephrocystin 4)
- SSTR1 (somatostatin receptor 1)
- UCHL3 (ubiquitin C-terminal hydrolase L3)
- MERTK (MER proto-oncogene, tyrosine kinase)
- PFDN5 (prefoldin subunit 5)
- XRCC5 (X-ray repair cross complementing 5)
- RHO (rhodopsin)

Gene set: abnormal retinal apoptosis
increase or decrease in the number of cells in the retina undergoing programmed cell death (Mammalian Phenotype Ontology, MP_0006072)
Link: http://www.informatics.jax.org/searches/Phat.cgi?id=MP:0006072
